Organism: Macaca mulatta
Source: Gene Ontology annotations
Aspect: cellular component
Evidence codes: IEA electronic annotation

Genes annotated directly (1):
- SPTBN2 (spectrin beta, non-erythrocytic 2): is active in, IEA

GO term: postsynaptic spectrin-associated cytoskeleton
The portion of the spectrin-associated cytoskeleton contained within the postsynapse.
Identifier: GO:0099189
Parent terms: is a spectrin-associated cytoskeleton; is a postsynaptic cytoskeleton
